Disease: peeling skin syndrome 1
Species: Homo sapiens
Database: GenCC gene-disease validity submissions
Identifier: MONDO:0024548

Genes (1):
- CDSN (corneodesmosin): moderate (autosomal recessive, Ambry Genetics); strong (autosomal recessive, Genomics England PanelApp); strong (autosomal recessive, Labcorp Genetics (formerly Invitae)) PMID:18436651 PMID:20691404
